# cellular response to calcium ion starvation

Organism: Rattus norvegicus
Source: Gene Ontology annotations
Aspect: biological process
Evidence codes: IEA electronic annotation; IEP expression pattern; ISO sequence orthology; ISS sequence or structural similarity

Any process that results in a change in state or activity of a cell (in terms of movement, secretion, enzyme production, gene expression, etc.) as a result of deprivation of calcium ions.

Genes annotated directly (4):
- Alb (albumin): involved in, ISS; ISO
- Mcu (mitochondrial calcium uniporter): involved in, IEA; ISO
- Micu1 (mitochondrial calcium uptake 1): involved in, ISO
- Ppp1r15a (protein phosphatase 1, regulatory subunit 15A): involved in, IEP PMID:9878749

Identifier: GO:0072732
Synonyms: cellular response to calcium starvation
Parent terms: is a cellular response to starvation
